phasmid sheath cell
Caenorhabditis elegans, WormBase anatomy annotations

sheath cell of phasmid sensillum

Identifier: WBbt:0006755
Parent terms: is a neuronal sheath cell
Child terms with annotated genes: PHshR (16); PHshL (399)
Further genes annotated only to more specific terms: 321

Genes expressed here (13):
- aak-2 (5'-AMP-activated protein kinase catalytic subunit alpha-2): WBPaper00044832
- aakg-4 (CBS domain-containing protein): WBPaper00044832
- aakg-5 (CBS domain-containing protein): WBPaper00044832
- bgnt-1.1 (I-beta-1,3-N-acetylglucosaminyltransferase): WBPaper00049968
- bus-18 (Lysophosphatidylinositol acyltransferase 10): WBPaper00032379
- F52E1.2 (C-type lectin domain-containing protein): WBPaper00038107
- hmit-1.2 (Proton myo-inositol cotransporter hmit-1.2): WBPaper00038529
- hmit-1.3 (Proton myo-inositol cotransporter hmit-1.3): WBPaper00038529 | enriched, WBPaper00065841
- kcc-3 (Amino acid permease;Potassium/chloride cotransporter 3): WBPaper00048669 | enriched, WBPaper00065841
- lin-48 (Transcription factor ovo-like homolog lin-48): WBPaper00004826
- pros-1 (Homeobox protein prospero homolog 1): WBPaper00049809 | enriched, WBPaper00061340; WBPaper00065841
- spig-9 (Minor capsid protein): WBPaper00032317 | enriched, WBPaper00065841
- srsx-30 (G-protein coupled receptors family 1 profile domain-containing protein): uncertain, WBPaper00053510

Genes expressed here: WBPaper00032317 (4):
- fig-1 (C6 domain-containing protein;ShKT domain-containing protein)
- F16F9.3 (EF-hand domain-containing protein)
- F11C7.2 (ShKT domain-containing protein)
- spig-11 (DUF19 domain-containing protein)

Genes expressed here: enriched, WBPaper00061340 (289):
K02E10.6, K08E5.5, set-20, egl-18, atn-1, lat-1, F15B9.11, ten-1, fbxb-101, sym-2, magu-3, chdp-1, lir-1, C33D9.13, C32B5.18, ztf-29, cpg-20, peb-1, mex-3, hrg-1, ethe-1, let-413, spr-1, nssp-35, F49F1.7,
set-15, T02G5.14, nlg-1, spi-1, C01G10.4, C01G10.15, lin-26, F21A3.3, C47F8.1, lron-11, ddo-3, T23B3.2, C14H10.2, F07C6.4, F35D2.3, nrf-6, Y50D7A.10, F53A2.1, M01H9.5, fah-1, cutl-16, gpx-3, coh-1, aff-1, F13A2.10,
W03G11.4, dre-1, zig-10, unc-129, hot-6, dpy-10, T23F11.4, T10B10.8, F32D1.3, skr-21, meg-4, bah-1, gpx-5, C14A4.13, magi-1, F56C4.1, myrf-1, C33D9.6, wrk-1, C29E4.15, gadr-5, zmp-5, sox-2, fbxo-11.2, idpp-15,
cutl-23, vab-3, nape-2, glam-5, ced-6, msa-1, F53A10.2, tol-1, F59F5.7, B0198.3, cutl-29, W04A8.4, lgl-1, tth-1, B0228.1, C11H1.7, F21D5.9, ceh-43, F52C9.5, aqp-2, nhr-23, nrfl-1, pdi-2, egl-38, B0395.3,
Y43F4A.1, W08A12.3, C02F12.8, T02E1.8, F59B2.8, clp-10, F13E9.11, hhat-2, shn-1, C13G3.1, mec-8, dep-1, clc-5, ceh-30, fbxb-7, flp-15, T04F8.9, ZC443.4, fkh-6, T03D8.6, ZK512.1, cdh-1, C54D10.10, egl-26, F57F5.3,
mab-20, R11G1.7, ifbp-1, C34C12.6, C05B5.4, lpr-3, Y65A5A.1, Y38H6A.5, mua-3, egl-1, Y51A2D.21, mls-2, kvs-2, Y22D7AL.6, phlp-2, Y52B11A.12, vab-1, cutl-9, C06E7.4, igcm-1, gly-6, gfi-2, dis-3, cdh-3, nhr-221,
F34H10.3, nhr-11, blmp-1, mes-1, col-150, sssh-1, dlg-1, dap-1, par-3, lpr-6, R11G1.2, C07A9.5, T19A6.1, C32B5.6, cal-5, hlh-16, nhr-25, Y41D4A.3, C24H10.3, bam-2, R07D5.2, fbxb-56, chtl-1, hmr-1, C07G1.15,
fkb-7, elt-6, skpo-3, F36A2.10, aqp-6, slt-1, scly-1, R09A8.5, Y40A1A.3, R05D3.9, cutl-28, cepr-104.2, C07A9.13, C17G1.5, cyp-33A1, fhod-1, memo-1, F48G7.4, ras-1, hbl-1, crb-1, C09F12.2, lin-33, prkl-1, ntl-2.2,
ptr-15, srx-76, F49C5.12, dhs-27, D1046.16, nhr-154, R03H10.2, txbp-3, gln-6, R12C12.5, Y105C5A.1268, C46H3.2, Y51A2A.16, cyk-1, cutl-3, uig-1, T07A5.1, hil-7, ncx-3, C29F7.3, magu-2, R05G6.10, Y52B11A.20, ndg-4, par-1,
F56C11.5, mdss-1, F23F1.4, cutl-20, Y105E8A.1, gcy-22, hmbx-1, cpn-1, rig-4, ptr-9, sax-3, ugt-50, clec-266, F48C5.2, ver-3, C05D9.4, spig-17, acl-11, ugt-59, ral-1, mab-31, Y11D7A.3, Y50E8A.1, K12G11.6, ceh-31,
T04G9.4, cutl-24, clc-2, Y110A2AL.4, col-98, igcm-3, clc-7, skat-1, Y37A1A.4, hst-3.1, bed-3, fbxb-2, nhr-35, F58H1.5, zig-8, fbxc-40, F21G4.1, pac-1, gtnt-51, unc-39, Y71A12B.15, aat-3, ptr-22, srlf-31, kel-8,
lim-7, T01D3.3, B0353.1, lin-42, clc-8, cyp-43A1, F59E11.7, T09B9.1, kup-1, lit-1, exc-7, spp-24, vav-1, ceh-8

Genes expressed here: enriched, WBPaper00061340; WBPaper00065841 (8):
C48B4.13, cutl-21, inx-12, inx-13, inx-5, nsy-4, ZC449.5, ZK856.7

Genes expressed here: enriched, WBPaper00065841 (188):
acp-7, add-2, axl-1, B0252.3, B0285.6, B0334.13, B0410.3, B0454.6, BE10.4, bus-28, C05B5.16, C06A12.19, C07A9.12, C09G9.5, C25E10.4, C25E10.5, C25E10.8, C32D5.7, C35C5.9, C42D8.1, C43G2.3, C45E5.1, C48E7.1, C54D10.9, C54F6.12,
C54F6.20, C56C10.6, chil-2, col-68, col-69, ctsa-3.2, cutl-11, cyp-29A2, dbd-14, dbd-7, dhs-26, dhsl-4, dur-1, egas-3, exc-15, F14F9.8, F17H10.2, F23F1.6, F26F12.5, F26F2.1, F28H1.4, F31D5.2, F32D8.7, F46G11.2, F47E1.4,
F52E1.5, F53E10.1, F53F4.1, F56A4.3, F58A3.3, F59E11.2, fbxa-155, fbxa-192, fbxa-193, fshr-1, fut-6, gcp-2.2, gegf-1, glam-1, glct-6, glt-1, grh-1, gst-10, gst-21, gst-28, gst-32, gst-35, gst-36, H01G02.1, H05C05.4,
H14N18.4, ham-2, hex-2, hsp-43, K01A6.4, K01A6.7, K09B3.1, K09G1.1, K11E4.1, K11G9.5, kin-9, lact-2, lgc-21, lgc-27, lron-14, mab-3, mab-7, marg-1, mfsd-13.2, mlt-3, mocs-1, nas-13, nas-7, nas-8, nex-3,
nhr-7, nhx-9, nlp-16, nspg-1, otpl-2, paqr-3, pho-12, pho-6, pitr-3, pnp-1, pqn-35, pqn-83, ptr-6, pugs-1, pugs-10, R01H10.4, R02F11.9, R05A10.2, R05A10.3, R05A10.4, R05D7.7, R07E3.7, R08A2.5, R09E12.9, R09H10.1,
R10D12.1, R10F2.6, R11D1.13, rdy-2, rom-2, scav-5, scl-5, snf-3, spi-4, spig-1, spig-18, spig-8, spp-31, srd-54, srg-49, srh-210, srh-296, srh-31, srr-1, sru-27, str-7, svct-1, swt-1, swt-2, T02B11.6,
T04C12.11, T04F3.1, T05A1.5, T05A7.1, T05A7.7, T07D10.10, T11F9.22, T13C2.2, T16H12.9, T25B9.12, T25F10.3, tbc-19, thn-8, timp-1, tofu-2, ttr-15, ttr-17, ttr-18, ttr-43, txt-17, ugt-19, ugt-55, vha-5, vps-41, W03C9.6,
W05B10.4, W07G4.8, W09G12.10, Y113G7B.15, Y23H5B.3, Y26E6A.3, Y47D7A.11, Y57G7A.1, Y57G7A.11, Y69H2.3, zipt-2.1, ZK563.2, ZK669.5
